Conventional dendritic cell(cDC), Bone marrow
Homo sapiens, CellMarker 2.0

Cell Ontology: CL:0000990
Papers: Tuning the Tumor Myeloid Microenvironment to Fight Cancer. Frontiers in immunology 2019 (PMID 31402908)
Tissue: Bone marrow
Condition: normal

Marker genes (5):
- CD1C (CD1c molecule): review (PMID 31402908)
- CLEC9A (C-type lectin domain containing 9A): review (PMID 31402908)
- HLA-DR: review (PMID 31402908)
- THBD (thrombomodulin): reported as BDCA3, CD141; review (PMID 31402908)
- XCR1 (X-C motif chemokine receptor 1): review (PMID 31402908)
